# Canrenoic acid

Organism: Homo sapiens
Source: Probes & Drugs

Targets (6):
- AMPC: biochemical pActivity 5.5
- PGR (progesterone receptor): biochemical pActivity 5.64
- NR3C1 (nuclear receptor subfamily 3 group C member 1): biochemical pActivity 5.36
- NR3C2 (nuclear receptor subfamily 3 group C member 2): antagonist; drug target
- PDE4D (phosphodiesterase 4D): biochemical pActivity 5.22
- AR (androgen receptor): biochemical pActivity 5.8
